GATA1 (GATA binding protein 1) (part 4 of 5)
Homo sapiens, TFLink, small- and large-scale evidence

Targets, continued:
LRRFIP1, CERS3, MOS, ATP1A4, NECAB1, EIF2D, SF3B3, SOCS2, RNF43, PGC, OPN3, IFT140, KCTD17, DNAAF5, ERMN, HOXA4, BABAM2, R3HCC1, RNASEH2C, MRPL54, PMS2, FCER1G, SEPTIN4, RNF7, YPEL4,
SOCS3, TM4SF5, SH3TC1, WARS1, SIAE, ZNF584, HPS3, ADD2, FSD1L, EIF2S3, ZNF557, VWA3A, PDCD10, ZNF573, RASGRP4, SDF4, TBC1D31, SLX4IP, SHFL, GPANK1, ELF3, SMC1B, KBTBD2, GPR158, ZNF383,
ZNF141, ARRDC2, DUSP7, KCNK17, NR2C1, FOXN1, TUT4, ART4, EDRF1, PRADC1, FBXO38, UBQLN2, BSDC1, ZNF518B, PLK1, GPX1, NAPB, SERPINB8, TSR2, TMA16, CLDN2, MITD1, NUDT4B, TTF2, SPRY2,
CIC, TLR2, MPND, IMPG1, SCIN, TOX4, SFXN5, SSB, EFTUD2, MC2R, ZNF445, TMEM65, TIRAP, PITX3, TSHZ1, DMKN, APBB3, C14orf39, TUT1, SETD6, SPOUT1, PRKAB1, ST7, RAN, CD47,
IL3RA, PSMD4, CDS2, TRPC7, ANKRD33B, ATP5PD, EDARADD, LRRC4C, KIAA0319L, RRP1, EBLN2, MARS2, PDCD5, TMEM182, ING4, WDR12, THOC5, ATM, ELOVL5, USP18, FES, ATP5MF, CALCB, HPSE2, ATXN3,
ELOVL4, DUSP18, EHMT2, USH1C, COL21A1, ZNF707, ACP2, DYNLT5, ZKSCAN4, PER1, STARD6, TDRD12, RUMY1, TTC7B, R3HDM4, PHF20L1, LNPEP, MAGEA12, ANKRD52, MUC1, LINC03040, LRRTM3, ZNF385B, RHPN1, ZNF670-ZNF695,
ORAI3, HCFC1, ASAH2, TMEFF1, MFSD2A, SHE, ACSBG1, LIPG, CCDC90B, ADAR, MRM2, NUDT21, GPC5, RAB11B, SLC25A6, MRPS14, FTL, SCAF1, RBM3, TLE5, CELA2A, THAP10, REXO2, LAYN, MPHOSPH8,
RNASE11, CERS6, ALG1, NUDT16, MCM8, NEK1, BCAT1, DAO, RTCB, CHPF, BMAL1, NECAB2, LIMD2, DDB1, TSPAN5, B3GLCT, SYNGR3, TENM3, SLC30A3, KIF11, VPS8, ADRA1A, TMEM87B, B4GALNT3, INTS8,
FAM86B1, PRPF38A, TXNDC17, COMMD2, LRRC4B, SERGEF, G6PC2, GTF2H1, HS6ST1, SRRM3, SPIRE1, GTPBP2, UBE2N, ARPP19, SP3, B3GALT6, RAPGEF6, ICA1L, NRIP3, ATP5F1A, ELF1, ADGRF3, HLA-DPB1, HIC1, COL6A2,
LYRM7, GGT7, GTPBP10, SAAL1, LLGL1, PGBD5, ARHGAP8, KDM7A, ST3GAL2, LTV1, KLHDC1, IRF3, TOB1, CEP104, DCTD, HTRA4, ISG15, CLIP1, TRIM28, FFAR2, AP1G1, PDLIM2, MSL3, ANAPC5, MTSS2,
NFIA, ANKRD27, SLC24A1, HPRT1, DDX47, DUSP14, WWP2, SOD2, XRCC2, GDI1, ZYX, DUS2, NBEA, GTF2H2C, NUDT8, MAMSTR, CCDC172, CCDC61, MSH6, ZNF540, BCL7A, MED26, SPG7, SERTAD1, CGNL1,
VPS37B, TNK1, SDHA, LHX3, RHOD, CIAO2A, SLC25A30, PTRH2, POLR2J2, PLXNA4, CARNMT1, SNRPC, CSDE1, CLRN2, C1orf185, RTRAF, AMFR, CC2D1B, CFAP126, OSBPL3, ORC6, HAT1, NINJ1, ZNF7, MYL5,
DMRTC2, MTCL2, MKRN2, ZFAND3, MRE11, SH2D7, GLRB, SAMD4B, ALG13, SMIM36, EPHB2, GGA2, RBM18, TMEM184B, SIN3B, ACAP1, LAMA3, WDR19, SIN3A, TNFSF9, CHMP4B, NUP88, SLFN11, AKR1C1, UMODL1,
NUCKS1, PPFIBP2, RNF141, PUS7, CAST, THSD8, CNTROB, CREB3L2, GSKIP, WFS1, CAB39L, VTI1A, SMG8, HIVEP1, FTSJ3, VPS33A, IGFBP6, SHH, POLR2K, ICMT, TFIP11, PROX1, NMRK1, TLNRD1, FAM161B,
SLC29A2, UBE2L6, CTDSPL, FGL1, NUP98, ACE2, ANKRA2, ASXL3, ITGA9, BCL11B, TBXAS1, LRG1, TIMM29, GNG7, SRSF10, ERP29, POM121C, ZDHHC18, NAT9, SMR3B, ITGB3BP, NSUN4, SLC17A3, HOXA6, VANGL2,
SBNO1, SLC25A5, MIOS, AGFG2, SFPQ, SLC25A27, C4A, GPD1, IDS, LYSMD4, FAIM, PKD1L1, TTLL8, IPO5, IMPG2, NQO2, DEFA6, CCDC66, IFT74, NIPAL3, SLC4A9, MSI2, FAM120A, REPS2, ZNF282,
PM20D2, REG4, ZNF669, KCNG1, CAAP1, BLTP1, GPR63, FAU, STK33, COA4, SRGAP3, HOOK2, GNAZ, CHLSN, MYH7, SEC16A, FGF21, TFR2, SEPTIN10, HHAT, HSP90AB1, RAP2B, PCDHGA12, DHX37, PARS2,
ANXA6, SHROOM3, RNF6, RIMKLA, PAF1, KCNRG, SLC13A3, EIF4ENIF1, NDC1, IFT57, OR2J3, SCLY, UBAP1L, MRPL41, RD3, ECM1, TTC13, UPF3B, CAPN2, CST3, SLC35A1, PIP4P1, KAT8, PPP1R11, PYGM,
ZNF749, FAAH, THRAP3, TTC22, HTR1A, MAPRE2, RPH3AL, PTPRQ, POLR1H, HLA-A, TNFRSF13C, HVCN1, ACBD7, IER5L, IRF2BP2, RXYLT1, TFAP2B, TGIF2-RAB5IF, C1orf21, PLD1, ACSS2, METTL27, SUMF1, DEFB134, IGLV2-8,
C1orf54, CARD6, PRTFDC1, ST3GAL3, CBLL1, AP1B1, PSMC3IP, CLCN4, ARHGEF25, ZNF585A, CD52, LRRC24, PGRMC2, STK16, SLC25A36, CNIH3, CPNE3, NARS1, NR3C2, CYP26A1, ZNF699, ADCYAP1, BTC, TPI1, DEPDC1B,
CENPW, DEFB115, LMO2, PPM1F, KRABD5, RAET1G, KMT2D, FAM186A, B4GAT1, IFITM3, HJURP, ARGLU1, LEMD3, MARCHF6, LIG3, S100A14, TRAJ19, TAF7, CYRIB, GTPBP6, KIF22, LRCH1, RNF215, GSTK1, KIF20A,
PLTP, TAGLN, TAF13, RUNX1, SRRM2, UST, TRDC, SEPSECS, FHOD1, TMEM106C, HNRNPM, ERG, FBXO41, PIK3C3, RASSF10, MMP2, ACSL4, CPNE1, UBTF, CREG1, MRPS22, TAOK1, ITGB4, CD96, RNF208,
URGCP-MRPS24, FAM43A, TSTD1, BNC1, NOP58, TNC, ACO2, BUD23, CDH1, RHBDL3, RAB42, KAT7, IL36B, NCOA2, ZNF337, AKR7A3, PRKG1, STK38L, UBE2I, NAA20, ATXN7L3, SPSB1, MIOX, TMEM38A, DHH,
RBBP6, CDK12, MOB4, EYA4, TMEM92, HLA-B, ZNF706, ATOX1, PHF6, BRWD1, KBTBD4, NLGN2, BICD1, DCAF17, ZNF404, PRR18, CPN2, EXOSC8, SOSTDC1, R3HDM1, SPINK1, DUSP10, FAM91A1, TSPAN4, GANAB,
SCGB1C2, MTRF1, B4GALNT1, DYNC2I1, SRP72, RHEB, OGT, NPPA, WDR73, ARAP3, STYK1, THOC6, SRR, TIMMDC1, PHAX, RTCA, KLK13, LTAP1, NDRG3, INPP5F, UQCC2, SMOX, WDFY2, VIL1, NDUFB9,
TMEM270, ABHD14B, CLNK, PARP14, POLR3A, USP43, ELAC1, ANTXR1, SPESP1, KRR1, PRR7, RPL37, MAD2L2, EPHA2, PROSER2, CHURC1-FNTB, ZNF784, RANBP17, POLR3K, MRPL12, ANKRD20A3P, DCAF8, NUP35, HAUS2, BEX4,
ZNF142, AQP6, ATXN1, CXCL2, ARID1B, SAMD8, TSC22D3, TAFAZZIN, ZNF420, AURKAIP1, ADGRA3, TACC2, GRM7, TRMT2B, DOC2A, MLPH, ZNF701, C6orf141, TMEM86B, HNRNPDL, SLC25A51, FBXL6, ANKH, RAB21, TCF7L1,
RHBDD2, PELP1, NSD1, TCEANC2, CTF1, RRM2B, RNF182, ORC4, SNIP1, BTBD19, ANGPT1, VPS41, MDGA2, SLC37A4, H2AC7, ANAPC10, IPPK, CDC5L, RAP1A, POP5, TRAV8-1, CSMD2, IMPA1, CDH22, CREBRF,
AREG, FIRRM, COXFA4, BEX2, CLK1, TMEM179, TOP1, JADE2, TTYH3, KCNQ2, AFF1, PDZD8, SLC39A14, RFWD3, FNBP1L, CCT4, P3H2, CCNI, EIF1B, PCNX4, FAM76A, ADGB, FH, TRPM6, CLASP2,
SACS, KCTD5, MCF2L2, CERS4, KRT10-AS1, CEP70, MARCHF2, TCF20, GJB6, SEC11C, CACNB4, TPX2, GAREM1, RIMS1, ARHGAP18, RIC1, EML2, NCLN, CHID1, GRAMD1B, CXCL16, NT5DC4, ASCC2, SLC71A1, IRF2BP1,
RAPGEF2, KIAA1549, CDK11B, ABCA6, KRT80, NUAK2, RBM45, SPAG5, LTBP3, ATG4C, EIF4EBP3, ZFYVE27, GRXCR2, TGM1, SLC30A4, SLC39A13, EXTL1, DISC1, RAB3D, PODXL, TNRC18, HOXB7, MTMR4, STPG2, RESP18,
ZDHHC15, LRRC74B, RBBP7, RPL23A, LRP2, PDPK1, XCR1, P3H3, CNP, KCTD3, MAPK3, CYBB, MS4A6A, GCK, MYL4, NDE1, GGH, PLEKHA4, SMAD3, MOB3A, TRMT44, MRPL11, TMEM17, GC, SRRM1,
HERC4, CSNK1E, CTNNA1, PIGZ, CFI, KCTD7, PSME3, FKBP8, KIF4A, ALDOC, MCF2L, ARHGEF17, DCAF13, ATG2B, FAAH2, FBXO43, KCNJ14, FUOM, PTPN11, ARHGAP6, NCKAP1L, EXOG, PLBD2, C4orf50, ANXA3,
HJV, RAB6D, SGO1, TAF1, SLC25A39, RAD21, NRAS, PYURF, ZNF264, THYN1, ANKRD17, YBX2, SCYL1, TMEM234, RRAGC, ZMIZ1, SRPK2, ZDHHC8, KCNS2, DYNC1LI1, KRT34, LZTS1, BTG1, EPM2AIP1, PRSS42P,
AARS2, RHOH, CABP5, GAL3ST4, PCGF1, HDDC3, CAND1, ISOC2, MLLT1, TDP1, GML, SPRYD7, TMEM175, ZCRB1, KLRK1, SLC25A14, GAB3, RPL17, RNF123, TMUB2, TBC1D13, GSK3A, GALC, RANBP2, LYRM1,
CARMIL2, DLG2, C5orf34, NKAIN1, ACTR2, PSD2, LILRA4, GPS2, PPP1R42, GLCCI1, RBM19, RBMXL3, ARMC2, TMEM47, ZNF853, GMPPA, MATN2, MEIS2, JOSD1, ZBTB45, DAB2, CYP26B1, SUB1, YJU2B, LTA,
AHSP, SCARA3, GIMD1, RNF138, RFNG, A1BG, SALL2, CREBBP, TMEM79, DNAJC8, CMBL, TENM4, AMER1, ACTL6A, CHD3, CCKBR, FCER1A, PKD2, MMP24OS, LRRC10, NOTCH2NLA, MYL6, SEC31B, ETHE1, PTPRB,
FN3K, WDR87, ULBP2, GNG11, ASIC2, GGA1, ZDHHC14, TMCO2, RAD9B, ZDHHC16, ERMARD, ZNF286A, MOB3B, SLC25A15, TBK1, SPTAN1, SNX4, HELB, FUT6, SFRP5, DTD2, CTPS2, PEX19, FLNC, PGD,
SYT3, FXYD3, PRSS3, USP25, PUS3, CT62, EPCAM, EVI2A, WDR82, DAZAP2, SRSF5, TCTN1, FXYD7, CACHD1, POMK, TMEM132B, FAM162A, SLC46A3, FKBP7, DRAXIN, ACHE, CYTH1, TCOF1, COA8, TOMM34,
CAPZA1, RPS20, HIGD2B, C2CD2, RPL35A, ACACA, PIGQ, PFDN6, NAGPA, ARK2C, ANKRD12, NAPRT, PLA2G1B, GNAO1, MYO18B, ENAM, AGPAT4, IDH2, COL20A1, HHATL, VWA5B2, PPP2CB, CYP4F12, ITGB6, FGGY,
MYCT1, OR6S1, UGT1A5, UCKL1, DYNLT3, SYNE1, MPZ, CDK14, RMP64, GPR4, ZNF844, TSPAN13, SH2D2A, HCLS1, ICAM1, STMN1, TRAJ22, UQCRH, CYP27A1, FNDC7, SREK1, DPH6, EBF3, MAU2, GLYATL1,
ZNF850, SPATA12, TTI1, TFPT, HNRNPH2, SENP8, TMEM43, GPM6A, COXFA4L2, IGFL2, SAXO5, GARIN5A, ZNF2, HSPA6, ZNF226, POLR1F, RDH12, OGFOD3, DDX49, ETNK1, HECW1, ACSL1, UHMK1, HYAL4, RLN3,
EME1, MRPL58, PDE3B, IL2, TM9SF4, RIC8B, SCGN, ERI1, ZNF512B, TMEM236, DYNC2I2, GRHL3, MYH6, YWHAE, FGFR4, PAAF1, PDF, NOL11, ADD1, CACYBP, PAQR5, SLC44A1, CLIC1, TSLIG3C, RPL9,
RASGRP3, GPT, C11orf65, PLOD1, HMX3, NUDT2, U2SURP, GUCY1A2, FRYL, NAGLU, COMMD5, SFTA3, MAN2B1, LRRN3, INTS1, TRBV5-7, TRUB2, CEP164, NMBR, CHMP3, FREM1, SNF8, RBM4, CAVIN3, PNPT1,
BBOF1, KNCN, SLC43A2, ARL5A, NREP, CKAP2L, VAPB, ZNF493, MOSPD1, PJA1, LDLRAP1, ZNF683, CDIN1, CPED1, ARID4B, AP1G2, MAP4K1, VXN, RPGRIP1L, DOCK8, SLTM, FAM182B, NAB2, LMF2, NUP205,
MGMT, TBC1D32, IFT70A, SPMIP4, CAMK2D, PLA2G6, CASP2, RASSF4, DOK5, NOSTRIN, GSE1, CFAP45, LANCL1, FMNL2, ZNF730, PLCB2, CELF2, PABPC4, PRPF3, LYZL6, SLC5A11, C1orf226, TBC1D9B, ZNF513, SCN7A,
MYL11, XPO4, HOMER2, CCDC144NL, POP1, PTGR1, RRP9, CCDC91, PCDHB15, PAGE3, RHBG, PREX2, ACSS1, KATNIP, KRAS, ENO2, PAQR3, FBXO28, CCDC88C, ST8SIA5, PEX1, TRAJ7, ERP44, NSMCE1, AKR7A2,
TRO, ITSN1, NMRAL1, CAMKMT, ACAP3, ANKZF1, CHUK, TTLL3, SLC25A13, IL36A, SLC45A1, SLC7A6, TRIM37, SLC1A3, CHP2, PPP3R1, KLHL11, ANKRD46, ARTN, TUBGCP4, FGF17, CTAG2, KHNYN, PYCR3, PALS2,
EPHB4, MED9, SIRT5, LSM2, HOXC13, INKA2, IL5RA, ATL3, LRRFIP2, IGSF8, UBE2J2, UBFD1, PSTK, EFNA5, EEF1AKMT2, SLC40A1, GRIFIN, DYRK3, TSN, PRKAR2B, MSH2, TMCC3, HSD11B2, ZNF587, ZNG1A,
KRT18, LRFN3, SORT1, MARVELD1, MICAL1, OFCC1, PABPC1L, SERPINC1, GADD45G, JRK, DYNLT1, MAP3K15, ZNF266, TRAV1-1, ZSCAN21, PRDM13, SKIC2, SRPRA, TKFC, RHOA, GFER, ARHGEF2, TTC33, KBTBD7, FBL,
CBY1, OSCAR, MYL6B, ZPLD1, RABGGTA, GOT1, NPW, GOSR2, OOSP4B, LYPLA1, BMP2K, NEK7, WDR74, USP22, WNT10A, SCN3B, OBI1, TMEM266, PRDM1, ZNF484, PDE5A, ERAL1, EDEM2, LEPR, ABAT,
FBLIM1, GPATCH2, HERC2, SLC26A8, FOXN4, THAP8, CERT1, STXBP6, COL3A1, TNFAIP8, CAMK2G, MALT1, POLD3, AKAP10, ZNHIT2, NR4A1, PFN1, POPDC2, TESK2, SMCHD1, PCYT1A, DCLRE1B, AP2S1, POU6F2, MSS51,
APPL2, VHL, TDRP, SLC25A32, SAYSD1, LFNG, F13A1, PRR5, JPT2, GFRA3, MYO15A, ATP6V1E1, SLC29A3, CRAT, IGF2BP3, KLHL12, CREBZF, PADI6, FHOD3, EGR1, ESRP1, ASPM, MRPL36, TIPE1, IRX4,
NSDHL, DEXI, AAMP, CSNK1D, GMPS, UPP2, CEACAM3, MISP3, RTN2, IGLV1-36, DNAAF11, HOPX, C20orf141, EID1, SLCO3A1, SMDT1, ARV1, PGA3, HNRNPH1, LIAS, ALS2CL, HLA-DPA1, SP8, SMAD6, ERMAP,
S100A10, CFLAR, ZFX, TAF6, SSTR3, ZMYM2, MGAM, ALKBH2, TSC22D4, GPT2, CEP131, UBE2R2, NDUFB5, TAS2R4, SMTNL2, IFFO1, ATP6V1G2-DDX39B, POLR3G, SLC7A10, ITSN2, PP2D1, UFD1, ZNF555, AHDC1, SNAP91,
SKP1, SGO2, BMP10, KIAA1217, MLF1, MYLK, SHB, RAB11FIP4, COMP, H2AC12, ENPP7, TMX3, TMBIM1, CDC25A, NEURL2, S100G, MBD6, UTP14C, P2RY8, LDLR, EIF4E2, RUFY3, PRKAR2A, NRARP, DPF2,
TLDC2, TSPOAP1, C5orf67, NKX2-6, WIPI2, SFT2D1, FSIP2, GABBR1, ZC3H12A, TRBC1, ANKHD1-EIF4EBP3, TXNDC2, POFUT4, PTGES2, HDAC5, ANO10, PRELID3A, FYN, UBAP2, CORO7, USP14, GLI3, CLDN3, CFAP184, CSGALNACT2,
ZNF670, TFCP2, EEF1AKMT4-ECE2, CYB5R5, NEB, SLCO1A2, LAMTOR3, DYNC1H1, LCMT1, COG5, TSPAN8, ERN2, KIDINS220, NAV3, POLR1B, ABCG8, COX7A1, PTHLH, BCL6, DNER, KLF17, ABLIM1, XG, ALPK2, SPSB4,
RASD2, DNM1, IBTK, CRKL, ANKUB1, CARS2, SPACA3, PLAAT5, LRRC10B, NPY4R, ELK1, COL12A1, MED30, PXDN, MED1, ZZZ3, SBK1, DPH5, LCN12, LNPK, HEXIM2, ARID5B, RNASE12, SRSF9, UBASH3A,
ATP6AP2, RAD54B, C20orf96, CHCT1, LRRC46, EIF4EBP1, RNF4, CASP9, BICRA, AUH, RRAGB, GRIP1, ZNHIT3, TMEM54, TEX48, TRIM3, SWAP70, TIMM22, CPAP, ATP6V0A4, SGCE, PDIA5, SYT17, CNTN3, BAHCC1,
ZNF280C, PCNX3, MCM7, TSLIG3A, TWF2, ADGRL1, ACVR1C, PPP4R3B, SH3KBP1, PTCD3, FMNL3, GUCY1A1, KRT10, DDOST, TMPRSS11B, ATP6V1B2, KLHDC3, TMEM218, ZBTB7B, ZNF566, FHAD1, CHD5, SLC26A2, XXYLT1, TMEM60,
SDCCAG8, CCDC28B, GKAP1, LAX1, EMSY, PGAP2, CLCN2, TARS1, MFAP3, ZNF180, TNNC2, CA7, TBC1D30, FNDC8, MYO7A, KRTAP10-6, DTYMK, RECK, DNAJB1, BIN1, DLL1, ZNF678, F12, CENPS-CORT, SPCS2,
SPAG1, ADPRS, ZNF33A, ELL2, SSR4, DIP2A, SMIM10, FAM120C, CD276, ESCO2, DLST, GIGYF2, NPC1L1, MPP2, ANKRD29, IFNL4, SP4, TXNIP, G6PC1, SEPTIN11, CCK, PTCD2, USP28, CCDC28A, CENPX,
ACTR8, TCIRG1, NKD1, SLC30A9, KREMEN1, TACC1, TJP3, DPAGT1, CCS, ZNF70, LINC02693, SLC2A9, VPS33B, NDUFB11, SNX22, ILF3, GSTM5, ZKSCAN5, SLC26A6, GABRP, MMD, FZD2, FASTKD5, QARS1, FAM131B,
TNFAIP6, PRKAR1B, GRPEL1, ADAM15, ADGRL2, MYORG, OR6B3, CORO1C, PPT1, CDC40, SWT1, BLM, PASD1, MBIP, CFAP263, MOB3C, GSTM3, TRIM31, TSACC, EIF5A, APH1B, MOCS2, RFESD, DDIAS, MAZ,
RP1L1, ATPSCKMT, PLEKHA5, TSPAN6, CRIM1, FYB1, MALRD1, EAF2, IFI6, PIP4K2B, C2, SPINDOC, SPDYC, IARS2, CISD3, TICAM1, AFG1L, SSPOP, DNAJC3, NOP53, L3MBTL2, SLC35F1, SLC35G1, GEMIN7, REC114,
DUXB, ZFYVE26, FLNB, BZW2, CDHR2, SERINC2, ITM2B, UNC13B, GAREM2, SLC30A7, RYR3, APBA2, TWNK, ALDH16A1, HYCC2, CSAD, KPNA2, DCAF7, ZFP62, ZCCHC8, RNF150, EXOSC6, MRPL42, STX18, CLEC2D,
IGLV2-33, FADS1, MS4A4E, TMEM25, HPS5, KRTAP8-1, RBM22, FEZ2, JADE3, H2BC12, APTX, CFAP53, CBLN2, GLOD4, NUP93, CELF1, IL1RAP, OSBP, ATF3, FOXD1, RBPJL, CD28, WNT16, ASF1B, ATRNL1,
GORASP1, SLC4A1, HDX, FMO5, XRCC1, SYNJ2BP, PTPRK, ZNF140, ZNF607, FNTA, MOCOS, MYO1D, MACC1, GAS2L3, TRIP10, KCTD12, NFATC2IP, SLC67A1, MIS18A, SMIM30, NOL3, PHC1, TRIM34, MTERF3, BNIP3,
PIGG, C16orf90, HNRNPK, PPHLN1, ZNF703, IGLV1-40, ITGB1BP1, ASRGL1, GALNT10, SHCBP1, WDR77, IL6, GTF2F1, TBX2, HCN1, POP4, IGLV1-51, DSN1, FOCAD, ZRSR2, ARHGAP12, ZGPAT, KCTD10, EMC2, FBXL20,
FAM89A, KLK8, TMIGD3, AJM1, CPE, C17orf75, MDFIC, COX11, RPS24, JOSD2, KCNH1, SH3D19, POU2AF3, PDSS2, SLC14A1, DDX3X, ARG2, ARFGAP2, TNS4, GRWD1, CELA2B, DLL4, HAPLN4, PDK3, CDC42BPG,
RBAK, RALBP1, GPR65, QSER1, SUPT5H, EMP2, TRAV34, EOMES, BRK1, TMCO1, ATP5MK, OTULIN, CPB1, DNAJC4, CTDSP2, C15orf61, ARPC4-TTLL3, ILDR1, AP4M1, ZNF124, DNAJC13, METTL22, USP15, COX20, DNAJB4,
DLGAP5, TSHZ2, KIAA0825, DHTKD1, ALDH8A1, TLCD5, SLC38A6, ATG16L2, WNT1, ZNF44, FBN1, CYB5D2, MON1A, ZSCAN31, POLR1G, UBALD1, PLCB1, NDUFS1, PCNX2, PIGO, SF3B6, ITGA4, TMEM233, OR2H2, NT5DC2,
NUDT17, NDUFC1, SURF4, FRMD4B, MXD3, MRPS27, HAVCR2, ARMCX6, CARTPT, ACADS, ZXDC, NARS2, SERTAD4, MYOZ3, WAC, APOBEC3H, RAB40B, TYK2, PLAUR, PTPRT, HMGB2, ALG10B, FUNDC1, AMMECR1, IFT54,
LBH, SETD2, AP2A2, TRIM48, ILF2, ZER1, TGFBR3, KCNJ1, GNE, FZD8, GGN, PIAS1, KRT81, TEX14, SUMO3, TYW2, ADAT1, DELE1, TNFRSF10B, CD69, KIF17, FNDC3B, SPINK2, SLC9C2, SULT6B1,
PDXP, ELMOD1, OR2B2, HLA-F, MIB1, S100PBP, SUPT16H, FAM133B, COBL, HMMR, IGFL4, TRIQK, ITGA1, UAP1L1, DAND5, NKX2-3, TMEM256, SESN3, CCDC22, RECQL4, LRRC1, NT5C1A, SLC12A4, HORMAD1, NPM3,
TPSG1, TBX6, SND1, MLKL, TPCN1, WDR90, MANF, RIF1, PSAP, EXOSC2, KCNK12, DPEP1, SF3B2, DYNC1I2, PGLS, SEC24B, IKBKG, GCLC, RAP1B, RFX1, KRT36, WDR13, HLCS, PPP4C, BRMS1L,
GMNN, DHPS, GTSF1L, TMEM177, IZUMO3, NT5DC1, SCN10A, MAP3K7CL, IRF8, PTH1R, NFKB1, CRHR1, ZNF316, MYO10, ATP13A1, AKAP7, ANKRD34A, TMPRSS7, SLC27A3, DGAT1, TMEM170A, CUTA, LRRC71, YAP1, SAMD9,
YIPF5, RNASET2, NR4A2, CEP162, ZMYND10, TRMT13, CD5, ZNF787, HAGHL, PPM1K, LPAR6, RAD51AP1, DRICH1, LRP4, NFE2, KIN, TRIM16, TRAV17, DZIP1, ZNF616, VAT1, TMEM109, NADSYN1, SVEP1, LOC112694756,
SMARCD2, PRR23B, CDC42SE1, TICRR, ZNF791, CALM1, EYA2, WDR93, ZNF205, AASDH, MOB1B, NDC80, MICB, ZNF66, SLC67A2, FAM120AOS, CYB5R4, STOX1, ABCA9, TRAJ1, ZNF865, MED12, UTP20, SNX12, POLD2,
ECI2, SULF2, GPR157, ANXA13, SLC25A21, MRPL22, FAM3C, CHMP1B, OR52B6, TRAPPC6B, SHARPIN, HSPD1, ARL14EP, TMED7, SH3TC2, ELP5, METTL5, PPP2R5C, CTSV, MCTS1, NEURL3, LINS1, MANSC4, SETD3, RPF1,
ACVR1, POLR3C, ATPAF2, CDKL3, SIGLEC12, SMARCB1, PIGS, ARF3, ADCY9, APOBEC4, ETV4, TRBV7-1, CNTN6, MRPS6, GYG1, TBX5, SERHL2, PPP1R37, PIN4, MRLN, INAFM1, VRK2, GALNTL5, CYB5R2, RAI1,
RPL22, GAS2, PTPRCAP, ZNF561, PNPO, MTMR10, MAP1LC3B, ERICH6, SPTY2D1, TM2D3, TANC2, CIAPIN1, PLAAT4, CCDC92, SCAND1, ABHD12, PIERCE1, NMUR1, CCDC187, PRXL2C, PPARGC1B, KDSR, IL4I1, EXOC3L4, GLT8D2,
IKBIP, ALG11, RAP2A, GSDMC, TAF4, GTSE1, SLC27A6, TRAPPC11, EPC1, ST7L, COX7A2, KRTAP2-3, RAB39B, SLC35A4, ZC3HAV1L, KLHL32, P2RY10, PIEZO1, MRPL50, MRS2, ATG7, TRIM23, NRK, ELF2, CAD,
TRABD2A, NCAPH2, BTRC, RSAD1, SAFB, CD300A, CDCA2, RPL31, EPAS1, EIF4A2, SLC9A8, C14orf180, ALAD, CITED2, TIMM23, U2AF2, SKA1, ALG2, FOXP4, ZNF808, MIPEP, THAP4, SLC1A6, SLC17A5, TMUB1,
MIDEAS, GABRA6, UBE4B, GNL2, SLC25A40, PALM3, STOX2, GRAMD1C, PRKCB, TTYH1, MS4A18, RERE, TXNDC11, OSBPL9, G6PC3, ABHD14A-ACY1, WASHC4, USP50, ARL14EPL, SH3RF1, ACCS, ANKRD13C-DT, PCDH12, MRAP, CMYA5,
BEX5, PRKD2, RPL13A, NFAM1, PRR34, KDM2B, RNF126, BORCS8, SLC25A26, BET1L, VIM, IMPDH1, BOK, FAM221B, SURF2, MZT1, MGP, TAF3, ITLN2, TPD52L2, CCDC180, GNA14, HAPSTR1, CDH16, TP53TG5,
COX7A2L, PARP4, C1D, LAT, TTC17, TSLIG1, EPC2, TLCD4, TES, BFAR, XIRP1, KIRREL1, CIB4, PIP5KL1, GGNBP2, PRRT3, DAP, ZNF736, SAMD10, SMAGP, AADACL3, STEAP3, KCTD21, E2F8, PLEKHB2,
NEDD9, PTPN18, SYF2, MYOG, CGN, LSM11, MITF, CD5L, TENT2, ZDHHC1, STX7, DCLK2, CFAP276, ANAPC16, KIF1C, CARD11, TBCB, CFAP46, MEX3C, MTHFR, TMEM94, TRIM41, PAIP2B, MFSD6, SEC61A1,
TEX13A, ZFP69, ACTA2, RPS29, DUSP5, PHOSPHO1, PPP5C, CLDN5, DPEP2NB, RGL1, GOLGA8B, INCA1, SPATA13, OR6C4, STARD8, ATP11C, LACTB2, SESN1, CDC16, PPP1R14C, EPOP, ANXA4, ELAC2, LIPM, CSTF1,
STAG2, CDYL2, ZNF525, NFYB, ARL15, P2RY13, ZC3H4, DPCD, ZMYND11, MKRN3, NCKAP5L, COQ10A, HES5, SMUG1, ENO3, ANGEL1, NOTCH1, UBE2B, PSMA6, RASD1, H2AZ2, AFF4, NPR1, NAA35, AQP8,
KIF26B, ANKRD35, BHLHA15, MGRN1, THNSL1, UBXN2A, TSPYL2, KCNT1, LTBP1, CASP1, RMDN2, STEAP1B, C1GALT1C1L, KLF11, TOR1AIP2, NABP2, ACOX3, SEL1L, ZC4H2, TRNT1, PUM3, ANKRD55, KRTAP6-2, PNKP, DNAJC21,
IFIT5, ASCC3, DRC1, NUP43, ICAM4, ZNF281, HS2ST1, BTBD10, PC, C8G, NKAIN2, FXYD6, DRC2, PLEKHM3, SDCBP2, MEIS3, G2E3, ALCAM, FBXO32, TBC1D19, ARPC5, CARD8, CD22, FBXO24, ELAVL3,
SALL1, MPDU1, FOXRED1, C12orf60, RINT1, INTS7, F5, MTG2, ATP13A4, PRSS50, PVALEF, RASGEF1A, C1orf216, ACVR2A, LATS2, CHSY3, ABCB9, CASTOR2, NOCT, FBXL19, RGMB, RNASEK, RGS19, TERF2IP, ZNF200,
EGR2, DUX4, CLDN16, JARID2, TCEAL1, C5AR1, MELTF, RPAP3, IGLV4-3, OR52W1, PTGER4, GCNT3, MOSPD2, DCK, BAZ1A, ULBP3, ADORA2A, ANKRD20A4P, DNAJB12, INTS15, SAR1B, IDH3G, CACNB3, PDGFB, DHRS4L2,
RCAN1, PEX26, RNF185, TBP, ARHGEF28, RNF121, LONP1, RSPO1, CDK19, GTPBP4, TFAP2A, EPHX1, JAK1, HAMP, ZNF101, CD99, NFKBIZ, ADAP1, KCNJ15, IL17RA, ASTL, TRAPPC2, COPZ2, PGR, CHKB,
CEP89, TTLL7, BECN2, TMEM204, ATG16L1, HAUS8, FAM216B, HTR7, QTRT2, VILL, FST, FAHD2A, RAD50, TMEM260, GPC2, PINK1, ASB6, RFXANK, TEX261, DBN1, TENT4A, TAF1A, SYNGAP1, ASF1A, CLTCL1,
MPP4, TMEM62, ODR4, SCN4A, BLTP3B, BRINP3, PPIL6, JPH3, NOX5, HNRNPA3, MINPP1, ZBTB48, FAM124A, GRIP2, OR52A5, F11R, PHF24, EPB42, FAM174B, NOXO1, SLC25A24, KMT2C, COL27A1, ERMP1, IQCF2,
RNF122, TP53INP1, TRIM40, CD99L2, SELENOK, ZNF277, CDKN1C, FAM222B, MTTP, COA1, ZFR, ZNF627, CTSF, LRRC4, BBS10, RPL36A, FDFT1, PKP3, MESD, IL21R, LEP, ZNF248, POLR1C, TAOK2, MAP3K2,
GPSM2, NUFIP2, CHST4, PROC, TRAPPC12, PCK1, BCL11A, CPT1A, CDKL4, NPAS2, CPA5, BDKRB1, HECA, UBAC1, GALNT11, GINS4, PLEKHG4, TLR5, IRAK1, ZNF346, CBFB, SH2D4B, RNF14, ANKHD1, GMCL1,
APOA2, IFNL3, RBM27, DNALI1, TXNL1, NPRL2, TMCC1, SPARC, MTRFR, C8orf76, PKN1, STXBP1, XTBD1, LYN, SBK2, CCDC171, RTKN, IVNS1ABP, KLF5, HOXB2, ZNF324, NATD1, CENPT, LHFPL4, MISFA,
MAP4K3, HBQ1, PRKCG, SDF2, KCNN4, SLC45A2, SMG9, FKBPL, METRN, EEIG2, TINF2, DRC10, CHCHD5, EIF4A3, ADAMTS15, CSPG4, APOE, CRABP2, EMC3, DDX39A, SOWAHB, PIGR, HGD, KRTCAP3, UQCC5,
FGFR1OP2, ST8SIA1, ZNF26, GALK2, SMIM11B, RPL21, PSKH2, SOBP, ATG10, ZP2, BAZ2B, SOCS5, RAPSN, DTX2, PRKCD, AVEN, ANP32A, TPGS1, UTP23, STRADB, SEC23B, LPCAT3, PAM16, ESAM, PDE6G,
ABHD2, TRAJ29, SEC62, RAPGEF1, PRDM9, TMEM87A, SLC4A11, CRY2, PON2, SHISA7, GSDMA, IGFBP3, TMEM70, TOX, TXNDC15, NDUFA2, PRR5L, CACNA1S, AHNAK, MYLK4, ZNRD2, RPL32, MAPT, WRAP53, PLEKHM2,
SLC66A3, RAB3GAP1, COL17A1, RPN1, RBM15, NUP188, ZNF317, MARVELD2, MOK, KLHDC4, CLPSL2, LRRCC1, GON7, PSMC3, IDH3A, ASAP3, ITGB5, DGKH, CHRNA7, RPS27L, SLC14A2, RBMX2, SEC14L1, LOC441493, TRAK1,
EBF4, C22orf39, TMEM97, TTC7A, PET100, TJP2, ERCC6, FOXO6, PNMT, SPATA24, HMGB1, SEMA7A, BBIP1, PIK3CB, ZBTB8A, MAD2L1BP, FOXH1, TTL, HES7, TTN, DPH2, ZNF789, KLHL22, EVA1C, CLCA4,
ADRA1B, ING5, TMEM253, BCAR3, SCFD2, REEP2, SMCO1, HRAS, RAD23A, TMEM139, PIGB, NUAK1, MYO5A, CLDN11, FCF1, ADPRH, HMOX2, UPF1, ARID1A, SDSL, TMEM229B, YIPF7, NEK9, B4GALT7, NELL1,
GJA9, THAP9, CCDC196, TRAPPC6A, DDX43, HBA2, ELOB, MEST, CHTF8, SARS2, MROH1, DMRTB1, ESPNL, NEU3, PWP1, PEG10, ADGRG2, CASP14, REV1, FHL2, OR13J1, BIN3, NPRL3, IGF2BP2, BRDT,
SNRPD1, RNF152, TNIK, TRAJ20, SMIM10L1, UBE2E3, WDR27, LRRC39, CCDC85B, SAMD14, NUDT1, DLX4, DOK3, LXN, VWA8, CTSB, C8orf88, MFSD2B, ECT2L, GRIN3A, RPL7, OR51D1, MMP14, EIF4B, FASTK,
DFFB, CLPX, PCMTD2, SIK3, MKRN1, OR10V1, SLC33A2, PYGO1, NELFB, CCIN, ARMC9, RAP1GAP, WDR24, COL19A1, APOLD1, TRPS1, FETUB, MYO1A, BFSP1, F2RL3, EEPD1, EPS15L1, C2orf68, F2RL1, ZNF575,
EPHB6, CNOT4, FAM185A, LRRC63, SWI5, TAFA2, ZDHHC20, SPRR2D, LRRC61, HCFC1R1, PKIB, TESC, GUCA1A, RIMOC1, PKD1, MCCC2, TOPAZ1, GGCT, ZMYM3, RBM4B, CHMP2A, BCL2L11, DMBT1, PCSK1, PRH1,
LHX5, EFNA3, FYB2, PGCKA1, ZNF319, ZNF793, SRGAP1, PSEN1, MTFR1, VIPR2, FBXL12, MGAT3, BIRC5, RSBN1, GRM8, UBE2G1, PLRG1, ITGA8, ZNF799, SLC38A1, USP6NL, PLAC1, KIAA0040, ZNG1B, RPS27,
CELSR3, CENPA, S1PR3, SARAF, PLEKHA3, LOXHD1, SCYGR2, TDG, ZNF320, HHEX, NRF1, JCAD, PPP2R3C, CDKN2D, LTB4R, CBX2, RABL2B, ERRFI1, SEC22A, PRUNE1, NANOS3, PLEK2, GJB4, SYNPO2, SPEF1,
RBM12, MIS12, LEKR1, SPATA7, TCTA, PRDM2, SYN2, ZNF235, KPNA5, RAB8A, FAM227B, ZFAND1, ADSS2, LAMA2, HEPN1, SP6, RHD, MED23, MRPS34, LOC114841037, ATG12, CBY3, PLXNB3, EIF2S1, ALDH9A1,
TOP2A, WDR6, TRIB1, VGF, RPL5, VTN, DGAT2L6, DRC5, INSL6, METTL21A, TSC22D1, FAM47E, OPHN1, SBNO2, TACC3, TFAP4, APRT, ZNF726, CDC42, AICDA, ATP5MJ, TBC1D12, NOTCH2, AZIN2, TCERG1,
ATP13A3, SH3PXD2A, CTNNAL1, SSR3, MS4A8, COG3, MARCHF3, DROSHA, TIMP1, SULT4A1, PRPS1, TRPA1, FRAS1, NPFF, SLC41A3, ALAS1, KRT77, SLC6A18, CLDN10, DOLK, PDLIM4, HS3ST3B1, CIITA, CLGN, PTBP3,
ALDH1A3, CDNF, PHRF1, MIA2, SLC17A9, CNPY4, PABPC4L, IBA57, CRACDL, POLE, IRAK2, PGBD3, CNTLN, FZD4, KCNK2, CLN3, COL1A2, WASHC2C, SLC39A4, TRAJ59, PA2G4, SFRP2, ACIN1, METAP1, MSMP,
ARL1, PDE4DIP, CNTD1, MYBBP1A, WNT2B, FRG1, SNX19, EDC3, SLAIN1, SLA, EDN1, GAL3ST3, HOXA10, C5AR2, CCNO, TMEM35B, KIAA0232, WRN, BTK, EBAG9, ARL4A, IRS1, CIB1, PXMP4, NFE2L1,
FPR1, CCDC62, OGDH, RNF31, ZNF805, TMEM250, SYNGR2, FAM111A, UCK1, JPT1, PALS1, SHOX2, F13B, SHISA4, RBMXL1, NRXN2, DKFZp434P228, POC1A, PEX12, DYNLRB1, NME5, EDDM13, NDST3, LRFN2, OSM,
HADH, MTO1, AFAP1L2, SLC39A7, DNAH12, PRSS8, EPS15, ZNF385D, TMEM91, CXADR, MSH4, OR10G6, PML, IL23A, CEP120, S100Z, FZD1, PLEKHF1, CRYBG3, SOX15, YWHAG, RGL4, CKLF, MSANTD2, PLEKHO2,
ZNF227, TINCR, ENPP5, EMID1, NKD2, MTIF3, DNAAF3, TMEM129, CLDN1, LIMS2, TNFRSF17, SLC12A5, ZNF177, UBR5, EIF4EBP2, AGRN, CYP4F3, TOM1L2, SYCN, FRRS1, OR1F1, SKA2, ORMDL3, SGSM1, CSNK1A1
